# familial episodic pain syndrome 3

Organism: Mus musculus
Source: Rat Genome Database disease ontology annotations
Evidence codes: IAGP association of genotype and phenotype; ISO sequence orthology

A familial episodic pain syndrome characterized by early childhood onset of intense episodic pain mainly affecting the distal lower extremities, but sometimes also the upper extremities, with pain cycles lasting several days and exacerbated by fatigue that has material basis in heterozygous mutation in the SCN11A gene on chromosome 3p22.

Genes annotated directly (1):
- Scn11a (sodium channel, voltage-gated, type XI, alpha): IAGP from MouseDO; ISO from OMIM; ISO from ClinVar PMID:17576681

Identifier: DOID:0111731
Synonyms: FAMILIAL EPISODIC PAIN SYNDROME WITH PREDOMINANTLY LOWER LIMB INVOLVEMENT; FEPS3
Parent terms: is a autosomal dominant disease; is a familial episodic pain syndrome
